Organism: Homo sapiens
Source: Rat Genome Database Pathway Ontology annotations
Evidence codes: EXP inferred from experiment; IDA direct assay; ISO sequence orthology; TAS traceable author statement

Genes annotated directly (13):
- IGFBP2 (insulin like growth factor binding protein 2): TAS PMID:15862547
- IGF2 (insulin like growth factor 2): TAS PMID:15862547
- IGFBP5 (insulin like growth factor binding protein 5): TAS PMID:15862547
- IGFBP3 (insulin like growth factor binding protein 3): TAS PMID:15862547
- IGFBP1 (insulin like growth factor binding protein 1): TAS PMID:15862547
- IGF1 (insulin like growth factor 1): EXP from PID; IDA PMID:7526037; TAS PMID:15862547; 1 more
- IRS1 (insulin receptor substrate 1): EXP from PID; ISO PMID:15272025
- IGFALS (insulin like growth factor binding protein acid labile subunit): TAS PMID:15862547
- IGF1R (insulin like growth factor 1 receptor): EXP from PID; TAS PMID:15862547; ISO PMID:15272025; 1 more
- ESR1 (estrogen receptor 1): ISO PMID:20042609
- GRB2 (growth factor receptor bound protein 2): EXP from PID; ISO PMID:15272025
- IGFBP4 (insulin like growth factor binding protein 4): TAS PMID:15862547
- IGFBP6 (insulin like growth factor binding protein 6): TAS PMID:15862547

Genes annotated directly: EXP from PID (25):
AKT1, BAD, BCAR1, CRK, CRKL, GRB10, HRAS, IRS2, NCK2, PDPK1, PIK3CA, PIK3R1, PRKCD, PRKCZ, PRKD1, PTPN1, PTPN11, PXN, RACK1, RAF1, RPS6KB1, SHC1, SOS1, YWHAE, YWHAZ

Pathway: insulin-like growth factor signaling pathway
Insulin-like growth factor signaling plays important roles in cell growth and proliferation. Produced primarily by the liver in response to stimulation by growth hormone (GH), the proteins activate cognate receptors to prompt intracellular signaling pathways and cell growth in a variety of tissues. Deregulation of the pathway has been associated with various conditions, including cancer.
Identifier: PW:0000238
Parent terms: is a growth factor signaling pathway; is a peptide and protein hormone signaling pathway
Child terms with annotated genes: altered insulin-like growth factor signaling pathway (1)
